Gene set: Coloboma of eye lens
Species: Homo sapiens
Database: Enrichr library Rare Diseases GeneRIF ARCHS4 Predictions
Set type: genes associated with a disease
Resource: https://www.ncbi.nlm.nih.gov/gene/about-generif

Genes (200):
ABCB4, ABHD17AP1, ABL1, AC008686.1, AC011242.5, AC138035.3, AC208162.1, AC225828.1, AC254847.1, ADAM21P1, ADAMTS7, ADGRL1, ADH1A, AGT, AGXT, AHSG, ALDH4A1, AMBP, ANGPTL8, AP5M1, APOA5, APOC4, APOC4-APOC2, APOH, ARG1,
ARHGEF10, ARHGEF17, ARHGEF25, ARK2C, ASAP3, ASGR1, ASGR2, ASIC4, ATAD3C, ATF6, ATN1, B4GALNT4, BAAT, BOK, C3, C4BPA, CACNG7, CBS, CDC42BPB, CFAP251, CFHR5, CH507-152C13.3, CLLU1-AS1, CNOT12, COG8,
COL18A1, CPB2, CTD-2062F14.2, CTIF, CYP2D6, CYP2E1, CYP7A1, CYP8B1, DMPK, DNAJB5P1, DPPA4, DPYS, EIF2S2P4, ERVV-2, F11, F12, F13B, F2, F7, FAM120C, FEM1A, FETUB, FLCN, FOXA3, FTCD,
FZD5, GCM1, GJB1, GPT, GPT2, HAO2, HGFAC, HHLA1, HPD, HPN, HPR, HRG, HSD17B6, IBA57, IGBP1P3, IGLON5, INHBC, IRF2BPL, ITIH1, ITIH2, ITIH3, KCNIP3, KNG1, LMTK3, LRP1,
LZTR1, LZTS2, MASP2, MAT1A, MBD3, MBL2, MEGF8, MST1, MT-ND6, MTCO1P1, MTHFD1L, MTSS2, NAV2, NDST1, NEU4, NFIC, NLGN2, NOVA2, NTNG1, NUBPL, ORM2, OTC, PAH, PBX2, PC,
PCSK9, PDZD4, PKLR, PLXNA1, POM121L4P, PON1, POR, PPARG, PPFIA3, PROC, PRODH2, PROSER2, PRRC2B, PTK7, PTMS, PTPRS, PUDP, RAB11FIP3, RAB26, RARRES2, RP11-1036E20.7, RP11-329N22.2, RP11-374M1.10, RP11-486B10.4, RP11-91P24.3,
RP4-608O15.3, RP5-928E24.4, SAA4, SEC14L2, SERPINA11, SERPINA4, SERPINA7, SERPINC1, SERPIND1, SERPINF2, SERPINH1, SH3PXD2A, SLC10A1, SLC12A4, SLC17A1, SLC22A1, SLC22A7, SLC2A2, SLC38A3, SLC6A8, SNAI2, SNX33, SRGAP1, SRMS, SRRM2,
SYNGAP1, TAS2R20, TAT, TEAD3, TF, TMEM63B, TNPO1P3, TTL, TTYH3, UGT1A4, UGT2B10, UGT2B7, UGT3A1, ULK1, VDAC1P8, VTN, WASH5P, YBX1P2, YEATS4, ZBTB12, ZBTB45, ZC3H7B, ZNF354A, ZNF493, ZNF768
